GO term: oxalate transport
Species: Caenorhabditis elegans
Database: Gene Ontology annotations
Description: The directed movement of oxalate into, out of or within a cell, or between cells, by means of some agent such as a transporter or pore. Oxalate, or ethanedioic acid, occurs in many plants and is highly toxic to animals.
Identifier: GO:0019532
Synonyms: ethanedioate transport; ethanedioic acid transport; oxalic acid transport
Parent terms: is a dicarboxylic acid transport
Aspect: biological process
Evidence codes: IEA electronic annotation

Genes annotated directly: involved in, IEA (8):
- sulp-1 (STAS domain-containing protein)
- sulp-5 (STAS domain-containing protein)
- sulp-6 (STAS domain-containing protein)
- sulp-7 (SLC26A/SulP transporter domain-containing protein;STAS domain-containing protein)
- sulp-8 (STAS domain-containing protein)
- sulp-4 (STAS domain-containing protein)
- sulp-3 (Sulfate permease family protein 3)
- sulp-2 (STAS domain-containing protein)
